# decreased macroautophagy

Organism: Schizosaccharomyces pombe
Source: PomBase single-locus phenotype annotations

A cellular process phenotype in which the occurrence of macroautophagy is decreased.

Genes whose perturbation gives this phenotype (3):
- atg38 (protein Atg38): atg38-F157A (amino_acid_mutation, Not assayed or wild type, Enzyme assay data) PMID:34499173; atg38-F178A,V181A (amino_acid_mutation, Not assayed or wild type, Western blot assay) PMID:31941401; atg38-F178A,V181A (amino_acid_mutation, Not assayed or wild type, Enzyme assay data) PMID:31941401; 1 more
- atg8 (autophagy-associated protein Atg8): atg8-P52A,R67A (amino_acid_mutation, Not assayed or wild type, Enzyme assay data) PMID:31941401; atg8-P52A,R67A (amino_acid_mutation, Not assayed or wild type, microscopy) PMID:31941401
- hva22 (ER membrane organization protein, HVA22/TB2/DP1 family protein): hva22delta (deletion, Western blot assay) PMID:37191320; hva22delta (deletion, Western blot assay) PMID:37553386

Identifier: FYPO:0000381
Synonyms: reduced macroautophagy
Parent terms: is a abnormal macroautophagy
